Organism: Homo sapiens
Source: Harmonizome dataset CTD Gene-Chemical Interactions
Set type: chemical
Association: gene-chemical associations by manual literature curation
Measurement: association by literature curation

Genes (38):
ADIPOQ, ALB, APOE, CAT, CCL2, CD40, CD40LG, CETP, CTSS, CXCR2, CYP7A1, EDNRA, F2, FGFR4, ICAM1, LEP, MMP9, NCF1, NFKB1, NOS2, NOS3, NR1H2, NR1H3, NR1H4, NR1I2,
PLA2G2A, PPARA, PPARG, PPARGC1A, RAC1, RELA, SELP, SERPINC1, SOD2, SREBF1, SREBF2, TNF, VCAM1

Set: Cholesterol, Dietary
Link: http://ctdbase.org/detail.go?type=chem&acc=D002791
